Organism: Mus musculus
Source: Gene Ontology annotations
Aspect: molecular function
Evidence codes: IEA electronic annotation; IPI physical interaction; ISO sequence orthology

Genes annotated directly (4):
- Irgm2 (immunity-related GTPase family M member 2): enables, ISO
- Irgm1 (immunity-related GTPase family M member 1): enables, ISO
- Mcl1 (myeloid cell leukemia sequence 1): enables, IPI with UniProtKB:Q16611 PMID:15901672; IEA; ISO
- Igtp (interferon gamma induced GTPase): enables, ISO

Genes annotated directly: enables, IEA; ISO (4):
Bcl2, Rack1, Bax, Bcl2l1

GO term: BH3 domain binding
Binding to a BH3 protein domain, present in Bcl-2 family members. The BH3 domain is a potent death domain and has an important role in protein-protein interactions and in cell death.
Identifier: GO:0051434
Parent terms: is a BH domain binding; is a death domain binding
